Set: ATP-dependent chromatin remodeling (GO:0043044)
Species: Saccharomyces cerevisiae
Database: YeastEnrichr library GO Biological Process 2018
Set type: genes annotated to a Gene Ontology biological process

Genes (35):
- NPL6 (Npl6p)
- SFH1 (Sfh1p)
- SNF5 (Snf5p)
- STH1 (RSC chromatin remodeling complex ATPase subunit STH1)
- YAF9 (YEATS domain-containing protein YAF9)
- SWC4 (Swc4p)
- RSC1 (RSC subunit protein RSC1)
- VPS72 (Vps72p)
- RVB2 (RuvB family ATP-dependent DNA helicase reptin)
- RSC30 (Rsc30p)
- SWI1 (Swi1p)
- FUN30 (DNA-dependent ATPase FUN30)
- CHD1 (chromatin-remodeling ATPase CHD1)
- SNF2 (SWI/SNF catalytic subunit SNF2)
- DPB4 (DNA polymerase epsilon noncatalytic subunit)
- RVB1 (RuvB family ATP-dependent DNA helicase pontin)
- RSC4 (Rsc4p)
- SWC5 (Swc5p)
- ASF1 (nucleosome assembly factor ASF1)
- TUP1 (chromatin-silencing transcriptional regulator TUP1)
- RSC8 (Rsc8p)
- SWC3 (Swc3p)
- SAS2 (histone acetyltransferase)
- RSC9 (Rsc9p)
- RSC6 (Rsc6p)
- RSC2 (Rsc2p)
- ARP6 (Arp6p)
- ARP7 (Arp7p)
- SWR1 (chromatin-remodeling protein SWR1)
- SWI3 (Swi3p)
- RSC3 (Rsc3p)
- ARP9 (Arp9p)
- INO80 (chromatin-remodeling ATPase INO80)
- VPS71 (Vps71p)
- LDB7 (Ldb7p)
